T69-Brown-Adipose Consensus
Rattus norvegicus, Enrichr library MoTrPAC 2023

Set type: genes responding to endurance training in rat tissues
Resource: https://motrpac-data.org/

Genes (1628):
AABR07000398.1, AABR07006310.1, AABR07015057.1, AABR07015078.2, AABR07015081.2, AABR07021221.1, AABR07026654.1, AABR07030091.1, AABR07030359.1, AABR07035470.1, AABR07035839.1, AABR07037410.1, AABR07043421.1, AABR07044383.1, AABR07045431.1, AABR07045485.1, AABR07046707.1, AABR07053650.1, AABR07059663.1, AABR07060872.1, AABR07064061.1, AABR07068161.1, AABR07068316.1, AABR07072356.1, Aacs,
Abca1, Abcb8, Abcd3, Abcf3, Abcg1, Abhd1, Abhd4, Abhd5, Abl1, Abr, AC096809.1, AC098459.1, AC106292.2, AC109737.1, AC141959.1, Acaa1a, Acaa2, Acad10, Acad11, Acadl, Acadm, Acads, Acadsb, Acadvl, Acap1,
Acat1, Ace, Ace2, Acly, Aco2, Acot11, Acot8, Acox1, Acp3, Acp5, Acsf2, Acsf3, Acsl1, Acsm5, Acss3, Actb, Actg1, Actg1l1, Actr3, Acvr1c, Acy3, Adam19, Adamts2, Adar, Adcy5,
Adcy7, Adgre1, Adgrg5, Adgrg6, Adhfe1, Adrb3, Adtrp, Afg3l2, Agk, Auh, Agpat1, Agpat2, Agpat3, Agtr1a, Agt, Ahcyl1, Ahr, Ahsa1, Aif1, Aifm1, Aig1, Akap1, Akna, Akr7a2, Alas1,
Alb, Alcam, Aldh1l1, Aldh2, Aldh4a1, Aldh5a1, Aldh6a1, Aldh7a1, Anapc5, Angptl7, Ankrd40, Ano10, Anpep, Aoah, Ap1s2, Apaf1, Apbb1ip, Apeh, Apobec1, Apobr, Apoe, Apol9a, Apool, Aqp1, Arap1,
Arhgap18, Arhgap22, Arhgap25, Arhgap30, Arhgap35, Arhgap4, Arhgap45, Arhgap9, Arhgdib, Arhgef2, Arhgef3, Arl11, Arl2bp, Arl5c, Arpc1b, Arpc3, Arpc5, Arrb2, Arrdc3, Asah1, Asb8, Aspn, Ass1, Atat1, Atf3,
Atg16l2, Atg2a, Atl2, Atp13a2, Atp1a1, Atp1a2, Atp1a3, Atp1b1, Atp5f1a, Atp5f1b, Atp5f1c, Atp5f1d, Atp5f1e, Atp5if1, Atp5me, Atp5mf, Atp5mg, Atp5mk, Atp5mk-ps2, Atp5pb, Atp5pd, Atp5po, Atp6v0e1, Atp8b2, Atpaf2,
Atrnl1, Atxn1l, Atxn2, Aurkb, Axl, B2m, B3gnt2, B4galt6, Bahcc1, Baiap2, Baiap3, Bap1, Batf, Bcap31, Bcat1, Bche, Bckdha, Bckdhb, Bcl11b, Bcl2a1, Bcl2l11, Bcl7a, Best1, Bgn, Bid,
Bin2, Birc3, Blk, Blnk, Bltp2, Boc, Bola3, Borcs7, Bpnt1, Bsg, Bst2, Btg1, Btnl9, C1h16orf54, C1qa, C1qb, C1qbp, C1qc, C1qtnf1, C1qtnf6, C1r, C1s, C2, C20h6orf89, C3,
C3ar1, C4a, C4b, C5ar1, C7, C7h8orf82, Ca8, Cables1, Cacnb3, Calhm6, Camsap3, Cap1, Capg, Capn1, Capns1, Card14, Carhsp1, Cars1, Casp1, Casp3, Casp4, Cbs, Ccdc8, Ccdc88b, Ccl21,
Ccl5, Ccl6, Ccl9, Ccr5, Ccr7, Cct8l2, Cd180, Cd2, Cd200r1, Cd22, Cd247, Cd248, Cd27, Cd300c2, Cd300lb, Cd300le, Cd300lf, Cd33, Cd36l1, Cd37, Cd3d, Cd3e, Cd4, Cd44, Cd5,
Cd53, Cd5l, Cd6, Cd68, Cd74, Cd80, Cd83, Cd84, Cd8a, Cd93, Cdc123, Cdc42se1, Cdc42se2, Cdip1, Cdk16, Cep104, Ces1c, Cfap44, Cfb, Cfp, Cgnl1, Cgrrf1, Chchd10, Chchd2l2, Chchd2l3,
Chchd3, Chi3l1, Chkb, Ckb, Chordc1, Chp1, Chpf, Chpt1, Chrnb4, Cib2, Ciita, Cisd1, Cisd3, Cited2, Clcn4, Clcnkb, Cldn5, Clec10a, Clec4a1, Clec4a3, Clec7a, Clic1, Clic5, Clip2, Clpb, Clptm1,
Clstn3, Clta, Cltb, Clu, Cluh, Clybl, Cmpk2, Cmtm6, Cmtm7, Cndp1, Cnn2, Cnp, Cnpy3, Cntnap1, Coa5, Cog2, Col15a1, Col1a1, Col1a2, Col3a1, Col6a1, Col6a2, Colec12, Commd9, Cops6,
Cops7a, Coq10b, Coq3, Coq5, Coq6, Coq9, Coro1a, Coro1c, Cotl1, Cox17, Cox4i1, Cox5a, Cox5b, Cox6a1, Cox6b1, Cox6c, Cox7a2-ps2, Cox7b, Cox7c, Cox8a, Cox8b, Coxfa4, Coxfa4l3, Cp, Cpm,
Cpt1b, Cpt2, Cpxm1, Cracr2b, Crat, Cat, Crb3, Creb3l1, Crlf2, Crls1, Crocc, Cs, Csad, Csf1r, Csf2ra, Csf2rb, Csnk2b, Cst3, Cst7, Ctla2a, Ctsa, Ctsb, Ctsc, Ctsh, Ctsk, Ctsl,
Ctss, Ctsw, Ctsz, Cttnbp2nl, Cx3cl1, Cxcl10, Cxcl11, Cxcl13, Cxcl16, Cxcl9, Cxcr3, Cxcr4, Cyb561a3, Cyb5b, Cyba, Cybb, Cyc1, Cycs-ps9, Cyfip2, Cyp2b1, Cyp4b1, Cyth4, Cytip, D2hgdh, Dab2,
Dad1, Dag1, Dapp1, Dbi, Dbt, Dcaf15, Ddb1, Ddit3, Ddx39b, Ddx60, Decr1, Decr2, Def6, Dele1, Dennd1c, Desi1, Dgat1, Dgkz, Dhcr7, Dhodh, Dhrs4, Dhx58, Dlat, Dld, Dlst,
Dnaaf9, Dnaja1, Dnaja3, Dnajc15, Dnm1, Dnmt1, Dock11, Dock2, Dock8, Dok2, Dop1b, Dot1l, Dpp7, Dsc2, Dtx3l, Dusp2, Dynll2, Dynlt3, Ebi3, Ech1, Echdc1, Echdc2, Echs1, Eci1, Eci2,
Ecm1, Ecsit, Ect2, Efemp1, Efhd2, Egln2, Ehd4, Ei24, Eif4e2, Eif4ebp2, Eif4g1, Eif5a, Elf1, Elmo1, Elovl5, Elovl6, Emb, Emc4, Emc6, Emilin1, Emp1, Emp2, Emp3, Enc1, Eng,
Eno1, Eno1-ps20, Enpep, Enpp3, Enpp5, Entpd2, Epas1, Epb41, Epb41l1, Ephx2, Epsti1, Esrra, Etfa, Etfb, Etfbkmt, Etfdh, Etv5, Evi2a, Evi2b, Evl, Ezr, Tf, Fabp3, Fabp4, Fabp5,
Fah, Fahd1, Fahd2a, Fam107b, Fam117b, Fam131a, Fam151a, Fam162a, Fam167a, Fam177a1, Fam20c, Fam221a, Fam3c, Fam50a, Fam98c, Fars2, Fasn, Fbn1, Fcer1g, Fcgr1a, Fcgr2al1, Fcgr3a, Fcho1, Fchsd2, Fcnb,
Fcrl2, Fdps, Fem1c, Fermt3, Fgd3, Fgl2, Fgr, Fh, Fitm2, Fkbp8, Flad1, Fli1, Flna, Flnb, Flt1, Flt3, Fmc1, Fmnl1, Fnbp1, Fndc5, Folr2, Foxo1, Foxp4, Frmd4b, Fth1,
Ftl1, Fuom, Furin, Fxyd1, Fyb1, Fyn, Fzd4, G6pc3, G6pd, Gabarapl2, Gadd45a, Galns, Galnt6, Galnt7, Gas2l3, Gas7, Gatb, Gatd3a, Gbe1, Gbp2, Gbp4, Gbp5, Gbp6, Gbp7, Gcdh,
Gcsh, Gde1, Gdf15, Gdf5, Gfm1, Gfm2, Ghitm, Gid4, Gimap4, Gja1, Gk, Glb1, Glipr1, Glrx, Glrx5, Gltp, Glud1, Glul, Glyctk, Gm2a, Gmfg, Gna12, Gna15, Gnai2, Gnas,
Gnpat, Gnpda1, Gpam, Gpat4, Gpd1, Gpd2, Gpld1, Gpnmb, Gpr183, Gpsm1, Gpsm3, Gpt, Gpx4, Grap, Grb14, Grifin, Grk6, Grn, Grpel1, Gsdmd, Gsk3a, Gstt1, Gtpbp2, Gtse1, Guf1,
Guk1, Gusb, Gvin1, Gys2, Gzmk, Gzmm, H3f3a, Hadh, Hadha, Hadhb, Hagh, Hapln4, Haspin, Haus8l2, Hck, Hcls1, Heph, Herc6, Hexa, Hibadh, Hibch, Hid1, Higd1a, Hint1, Hip1,
Hipk1, Hipk2, Hk2, Hk3, Hltf, Hmgb2, Hmgcl, Hmgn2-ps4, Hmox1, Hnrnpa1, Hnrnpa3, Hoga1, Hopx, Hpcal1, Hsc70-ps2, Hsd17b10, Hsd17b4, Hsd17b8, Hsdl2, Hsh2d, Hsp90aa1-ps17, Hspd1, Hspe1, Hsph1, Hvcn1,
Hyou1, Iars2, Iba57, Icam1, Icos, Idh2, Idh3a, Idh3b, Idh3g, Ifgga2l1, Ifi27l2a, Ifi30, Ifi44, Ifi47, Ifitm1, Ifitm3, Zbp1, Igf2r, Igfbp4, Igfbp5, Igh-6, IGHM, Igsf6, Igsf7l1, Igsf8,
Igtp, Ikbkb, Ikbke, Ikzf1, Ikzf3, Ikzf5, Il10ra, Il13ra1, Il16, Il17ra, Il18bp, Il18r1, Il18rap, Il1b, Il1rn, Il21r, Il2rb, Il2rg, Immt, Inafm1, Incenp, Inpp5d, Ints4, Iqgap1, Iqgap3,
Irak1, Irf1, Irf5, Irf7, Irf8, Irgm, Isca1, Iscu, Isoc2a, Itgal, Itgam, Itgax, Itgb2, Itgb4, Itgb7, Itk, Itm2c, Itpr1, Itprid2, Ivd, Jak2, Jak3, Jaml, Jchain, Kbtbd11,
Kcna5, Kcnab2, Kcnb1, Kcnd3, Kcnh1, Elk3, Kcnn4, Kcnq4, Khdrbs3, Kiaa0232, Kiaa0930, Kif21b, Kifc2, Klhdc10, Klhl29, Klhl6, Klrb1a, Klrk1, Kmo, Kpna4, Kyat1, Lama2, Lamb1, Lamtor2, Lancl1,
Laptm5, Lasp1, Lck, Lcp1, Lcp2, Ldhb, Ldhd, Letm1, Letmd1, Lgals3, Lgals3bp, Lgals9, Lgmn, Lgr6, Lhfpl2, Lilra5, Lilrb3, Lilrb4, Lima1, Limd2, Lims2, Lipa, Lman2l, Lmnb1, Lmo2,
LOC100360087, LOC108350566, Lpar6, Lpl, Lrp6, Lrp8, Lrpprc, Lrrc25, Lrrc58, Lrrc8b, Lrrfip1, Lrrk1, Lsp1, Ltb, Ltbp4, Ltn1, Lum, Lurap1, Ly49si1, Ly6c, Ly6e, Ly86, Lyn, Lypd8l1, Lypla1,
Lyve1, Lyz2, Macroh2a2, Magt1, Man2b2, Map1a, Map1b, Map1lc3a, Map3k1, Map4k1, Ebf3, Marchf5, Marcks, Marcksl1, Mast3, Matk, Mccc1, Mccc2, Mcee, Mcm3, Mcm4, Mcoln2, Mcrip1, Mcrip2, Mcur1,
Mdh1, Mdh2, Me1, Me2, Mecr, Mefv, Mertk, Met, Metap1d, Metrnl, Mfap4, Mff, Mfge8, Mfn2, Mical1, Micos10, Micos13, Miga2, Mims1, Mki67, Mlf2, Mlkl, Mlycd, Mmachc, Mme,
Mmp12, Mmp14, Mmp2, Mmp7, Mmrn1, Mmut, Mnda, Mob1a, Mob3a, Mob3c, Mocs2, Mov10, Mpc1, Mpc2, Mpdu1, Mpo, Mpzl2, Mrc1, Mrc2, Mrgprx2, Mrpl10, Mrpl12, Mrpl16, Mrpl17, Mrpl2,
Mrpl20, Mrpl3, Mrpl37, Mrpl38, Mrpl4, Mrpl40, Mrpl41, Mrpl42, Mrpl50, Mrpl51, Mrpl55, Mrps11, Mrps15, Mrps21, Mrps22, Mrps27, Mrps35, Mrps7, Mrs2, Mrtfa, Ms4a7, Msn, Msr1, Msrb2, Mst1,
mt-Atp6, mt-Atp8, mt-Co1, mt-Co2, mt-Co3, mt-Cytb, mt-Nd1, mt-Nd3, mt-Nd4, mt-Nd4l, mt-Nd5, mt-Nd6, Mtarc1, Mtch1, Mtch2, Mthfd2, Mx1, Mx2, Myadm, Mycl, Myh7b, Myh9, Mylk, Myo10, Myo1f,
Myo1g, Myo5a, Myo7a, Myof, Naaa, Nab2, Naglu, Naip6, Napsa, Nav1, Ncf1, Ncf4, Nckap1l, Ncor2, Ncs1, Ndn, Ndrg1, Ndrg2, Ndufa1, Ndufa10l1, Ndufa11, Ndufa12, Ndufa13, Ndufa2, Ndufa3,
Ndufa5, Ndufa6, Ndufa7, Ndufa9, Ndufab1, Ndufaf1, Ndufb10, Ndufb11, Ndufb2, Ndufb3, Ndufb4, Ndufb5, Ndufb6, Ndufb7, Ndufb8, Ndufb9, Ndufc1, Ndufc2, Ndufs1, Ndufs2, Ndufs3, Ndufs4, Ndufs5, Ndufs6, Ndufs7,
Ndufs8, Ndufv1, Ndufv2, Ndufv3, Nek6, Neurl3, Neurl4, Nf2, Nfam1, Nfkb2, Nfkbie, Nfs1, Nhsl3, Niban1, Niban2, Nin, Nipal3, Nlgn2, Nlrc3, Nlrc5, Nlrp1a, Nlrp3, Nme1, Nos2, Notch2,
Npc2, Nr0b2, Nr1h3, Nr2f6, Nrcam, Nrros, Nt5e, Ntan1, Nudt13, Nudt19, Nudt7, Nupr1, Oas1a, Oas3, Oasl, Oasl2, Odad4, Odc1, Ogdh, Olfml1, Opa1, Orai2, Os9, Otop1, Otulinl,
Oxa1l, Oxnad1, Oxsm, P2rx4, P2ry6, P4hb, Pak1, Pald1, Pam16, Pank1, Papola, Park7, Parp1, Parp14, Parp8, Parp9, Parvg, Pcbd1, Pcca, Pccb, Pcolce, Pcsk6, Pcyt1a, Pcyt2, Pde3a,
Pde3b, Pde4a, Pdgfrb, Pdha1, Pdhb, Pdhx, Pdlim4, Pdpr, Perm1, Pet100, Pex19, Pex6, Pfkfb4, Pfkl, Pfn1, Pgam1, Pgap2, Pgap4, Pgk1, Phb1, Phpt1, Phyh, Phyhd1, Pigq, Pik3ap1,
Pik3cd, Pik3cg, Pik3r5, Pilra, Pink1, Pirb, Pkib, Pkn2, Pla2g2a, Pla2g2d, Pla2g6, Pla2g7, Plaat3, Plac8, Plaur, Plcd1, Plcg2, Pld3, Pld4, Plek, Plekho1, Plekho2, Plet1, Plin5, Plk1,
Plk4, Pllp, Plp2, Plscr1, Pltp, Plvap, Plxdc2, Plxna1, Plxnb2, Plxnd1, Pmepa1, Pml, Pmpca, Pmpcb, Pnpla2, Pnpla8, Poglut3, Poldip2, Polr2e, Pomgnt1, Popdc2, Pou2f2, Ppa2, Ppargc1b, Ppif,
Ppm1h, Ppp1r18, Ppp1r26, Ppp1r3c, Ppp2r2c, Ppt1, Prdm16, Prdx1, Prdx2, Prdx3, Prdx5, Prelid3b, Prex1, Prex2, Prkaca, Prkcb, Prkcd, Prr13, Psd4, Psma3, Psma6, Psmb10, Psmb8, Psmb9, Psmd8,
Psme1, Pstpip1, Ptafr, Ptcd3, Ptdss2, Ptgr2, Ptk2b, Ptpn18, Ptpn22, Ptpn23, Ptpn6, Ptpn7, Ptprc, Ptprcap, Ptprj, Ptpro, Pxmp2, Pycard, Pyroxd2, Pyurf, Rab11fip1, Rab11fip4, Rab1b-ps1, Rab27a, Rab31,
Rab5b, Rab7b, Rac2, Rack1, Rad9b, Rai2, Ralgds, Rarres1, Rasa3, Rassf2, Rassf5, Rbfa, Rbp4, Rbpj, Rbpms2, Rbsn, Rc3h1, Rcbtb1, Rcn1, Rcn3, Rdh13, Reep3, Reep5, Reep6, Rell1,
Relt, Resp18, Retn, Retsat, Rfk, RGD1559575, Rgl3, Rgs1, Rgs10, Rgs18, Rgs7, Rhbdf2, Rhobtb3, Rhog, Rhov, Rin3, Ripor2, Rmdn3, Rnaset2, Rnf152, Rnf213, Romo1, Rpe, Rpl12, Rpl15,
Rpl18, Rpl31, Rpl32, Rpl37a, Rplp0, Rpp25, Rps12, Rps15, Rps19l2, Rps2, Rps23, Rps27, Rps4x, Rps5, Rps6ka1, Rrm2, Rsad2, Rsph14, RT1-A1, RT1-A2, RT1-Ba, RT1-Bb, RT1-CE10, RT1-CE16, RT1-CE4,
RT1-CE5, RT1-CE7, RT1-Da, RT1-Db1, RT1-DOa, RT1-M3-1, RT1-N3, RT1-S3, RT1-T24-3, RT1-T24-4, Rtl8a, Rtp4, Runx1, Runx2, S100a4, S100a6, S1pr2, Samd9, Samhd1, Samm50, Samsn1, Sash3, Sat1, Scarb1, Scd2,
Scimp, Scp2, Sdf2l1, Sdha, Sdhaf1, Sdhb, Sdhc, Sdhd, Sec14l1, Sec61g, Sell, Selplg, Sema4a, Septin1, Septin6, Septin9, Serinc1, Serinc4, Spi1, Serpinb1a, Serpinb8, Serpine2, Serping1, Sez6l2, Sf3b5,
Psap, Sfxn1, Sgk2, Sh2d2a, Sh3bgrl, Sh3bgrl3, Sh3bp1, Sh3bp2, Shc1, Shisa5, Shtn1, Siglec1, Siglecf, Sipa1, Sirpa, Sirt3, Skp1, Sla, Slamf6, Slamf8, Slamf9, Slc11a1, Slc12a2, Slc12a4, Slc12a9,
Slc14a1, Slc15a3, Slc16a2, Vat1, Slc22a3, Slc25a19, Slc25a20, Slc25a22, Slc25a39, Slc25a42, Slc27a2, Slc29a1, Slc29a3, Slc2a4, Slc30a9, Slc35a4, Slc37a2, Slc39a8, Slc43a1, Slc4a4, Slc7a1, Slc7a15, Slc7a5, Slc8a1, Slc9a9,
Slfn2, Slfn4, Slfn9, Slmap, Slpi, Smap2, Smpd1, Sned1, Snx20, Snx3, Soat1, Socs1, Sod1, Sod2, Sod3, Sorbs1, Sox6, Sp110, Spg11, Spg7, Spint2, Spn, Spon1, Spp1, Spsb1,
Srgap2, Srpk2, Ssc5d, St14, St3gal4, St6galnac6, Stap1, Stat2, Stat3, Stat4, Stat6, Stbd1, Sting1, Stip1, Stk10, Stk16, Stmn1, Stmn3, Stmp1, Stoml2, Sts, Sucla2, Suclg1, Suclg2, Suds3,
Suox, Supv3l1, Surf1, Swap70, Syk, Synpo, Syt7, Tagln2, Taok3, Tap1, Tap2, Tapbp, Tapbpl, Tars2, Tbc1d10c, Tbc1d24, Tbc1d9, Tbkbp1, Tbrg4, Tbx21, Tbxas1, Tcf7, Tcirg1, Tec, Tent5c,
Tex261, Tex264, Tfb2m, Tfec, Tgfb1, Tgfbi, Tgm2, Thra, Thrsp, Cd7, Tifab, Timm10, Timm17a, Timm21, Timm44, Timm50, Timp1, Timp2, Tkt, Tlcd3b, Tlr11, Tlr12, Tlr13, Tlr2, Tlr5,
Tlr6, Tlr7, Tlr8, Tlr9, Tm4sf19, Tm6sf2, Tmbim6, Tmed3, Tmem123, Tmem131l, Tmem135, Tmem143, Tmem14c, Tmem176a, Tmem176b, Tmem229b, Tmem250, Tmem268, Tmem33, Tmem50b, Tmem63b, Tmem70, Tmem79, Tmsb10-ps6, Tmsb4x,
Tnc, Tnfaip2, Tnfaip3, Tnfaip8l2, Tnfrsf14, Tnfrsf1b, Tnfsf10, Tnfsf12, Tnfsf8, Tns1, Tns3, Top2a, Tp53inp2, Tpm4, Traf3ip3, Trap1, Trappc10, Trem2, Trem3, Trerf1, Trib3, Trim67, Trpm2, Trpv2, Tspan12,
Tspan17, Tspyl5, Ttc7b, Tubb2b, Tubb5, Tubb6, Tufm, Tut1, Txn2, Txnip, Tyrobp, Uap1l1, Uba7, Ubap2, Ubash3a, Ubd, Ube2a, Ube2b, Ube3b, Ubqln1, Ucp1, Ucp2, Ugcg, Ugt1a3, Uhrf2,
Unc13d, Unc5b, Unc93b1, Uqcc1, Uqcc3, Uqcr10, Uqcr11, Uqcrb, Uqcrc1, Uqcrc2, Uqcrfs1, Uqcrh, Uqcrq, Urod, Usp18, Vasp, Vav1, Vcam1, Vdac2, Vegfa, Vegfd, Vps13d, Vsir, Vwa8, Was,
Wbp1, Wbp1l, Wdfy4, Wdr45, Wdr91, Wfs1, Wipf1, Wipf3, Wsb1, Xaf1, Xcr1, Xpnpep2, Xrcc6, Ybx1, Ybx1-ps3, Ybx1l1, Ywhab, Zap70, Zbtb7c, Zc3h12d, Zer1, Zfp385c, Zfp418, Zfp523, Zfp710,
Zyx
